# orofaciodigital syndrome XIX

Organism: Homo sapiens
Source: Rat Genome Database disease ontology annotations
Evidence codes: IAGP association of genotype and phenotype

An orofaciodigital syndrome that is characterized by tongue nodules; dental anomalies including congenital absence or abnormal shape of incisors; narrow, high-arched or cleft palate; retrognathia; and digital anomalies that has material basis in homozygous mutation in the SCNM1 gene on chromosome 1q21.

Genes annotated directly (1):
- SCNM1 (sodium channel modifier 1): IAGP from ClinVar; IAGP from OMIM

Identifier: DOID:0060960
Synonyms: OFD19; OFDS XIX; ORAL-FACIAL-DIGITAL SYNDROME, TYPE XIX; OROFACIODIGITAL SYNDROME 19
Parent terms: is a autosomal recessive disease; is a orofaciodigital syndrome
